Set: GOBP_POSITIVE_REGULATION_OF_DNA_BINDING
Species: Homo sapiens
Database: MSigDB 2026.2.Hs, GO biological process
Description: positive regulation of DNA binding
Exact source: GO:0043388

Members (21):
EDF1, EGF, FOXC1, GATA3, GTF2B, H1-0, HES1, HMGB1, IGF1, MMP9, NIBAN2, PLAUR, POU4F1, POU4F2, PYHIN1, RB1, SIRT2, SKI, SUMO4, TRIM6, TXN
